# EXOSC2

Organism: Homo sapiens
Source: miEAA, NPInter mature

microRNAs (30):
- hsa-miR-1257
- hsa-miR-1276
- hsa-miR-141-3p
- hsa-miR-181a-3p
- hsa-miR-1976
- hsa-miR-200a-3p
- hsa-miR-200c-3p
- hsa-miR-2276-3p
- hsa-miR-27b-3p
- hsa-miR-3144-3p
- hsa-miR-3160-3p
- hsa-miR-3164
- hsa-miR-3174
- hsa-miR-3190-5p
- hsa-miR-4260
- hsa-miR-4307
- hsa-miR-4312
- hsa-miR-4320
- hsa-miR-4325
- hsa-miR-449b-3p
- hsa-miR-483-3p
- hsa-miR-541-3p
- hsa-miR-548u
- hsa-miR-550a-3p
- hsa-miR-573
- hsa-miR-649
- hsa-miR-656-3p
- hsa-miR-665
- hsa-miR-7-2-3p
- hsa-miR-876-3p
